Organism: Homo sapiens
Source: Gene Ontology annotations
Aspect: biological process
Evidence codes: IEA electronic annotation; ISS sequence or structural similarity

Genes annotated directly (3):
- DSP (desmoplakin): involved in, IEA; ISS PMID:16917092
- TGFBR3 (transforming growth factor beta receptor 3): involved in, ISS
- POU4F1 (POU class 4 homeobox 1): involved in, IEA

Genes annotated directly: involved in, ISS; IEA (4):
BMPR1A, LRP2, NOG, TGFBR1

GO term: ventricular compact myocardium morphogenesis
The process in which the anatomical structures of the compact cardiac ventricle muscle are generated and organized.
Identifier: GO:0003223
Parent terms: is a ventricular cardiac muscle tissue morphogenesis
